Disease: Non-Small Cell Lung Carcinoma
Species: Homo sapiens
Database: DisGeNET, curated associations
UMLS: C0007131
Class: Neoplastic Process

Associated genes (156):
- EGFR: score 0.70; CGI, CTD; 16 papers
- KRAS (KRas proto-oncogene, GTPase): score 0.70; CGI, CTD; 7 papers
- ALK: score 0.60; CGI, CTD; 28 papers
- CDKN2A: score 0.60; CTD, UNIPROT; 2 papers
- MET: score 0.60; CGI, CTD; 4 papers
- NFE2L2: score 0.60; CGI, CTD; 2 papers
- CHFR: score 0.55; CTD, UNIPROT; 1 papers
- BRAF: score 0.50; CGI; 0 papers
- CASP8: score 0.50; CTD; 1 papers
- ERBB2 (erb-b2 receptor tyrosine kinase 2): score 0.50; CGI; 0 papers
- PIK3CA: score 0.50; CGI; 0 papers
- MAP2K1: score 0.50; CGI; 0 papers
- PTEN: score 0.50; CGI; 0 papers
- STK11: score 0.50; CGI; 0 papers
- CLPTM1L: score 0.47; CTD; 1 papers
- AKT2: score 0.46; CGI; 0 papers
- NRAS: score 0.46; CGI; 0 papers
- AKT1: score 0.40; CGI; 0 papers
- APC: score 0.40; CTD; 1 papers
- AXL: score 0.40; CTD; 1 papers
- NQO1: score 0.40; CTD; 2 papers
- E2F1: score 0.40; CTD; 1 papers
- ENO2: score 0.40; CTD; 1 papers
- ERCC1 (ERCC excision repair 1, endonuclease non-catalytic subunit): score 0.40; CTD; 2 papers
- FGFR1: score 0.40; CTD; 2 papers
- FHIT: score 0.40; CTD; 1 papers
- FOXM1: score 0.40; CTD; 2 papers
- MTOR: score 0.40; CTD; 1 papers
- GSTP1: score 0.40; CTD; 1 papers
- HIF1A: score 0.40; CTD; 1 papers
- CXCL8 (C-X-C motif chemokine ligand 8): score 0.40; CTD; 1 papers
- IL10: score 0.40; CTD; 1 papers
- KDR (kinase insert domain receptor): score 0.40; CGI; 0 papers
- MDM2: score 0.40; CTD; 2 papers
- MMP9: score 0.40; CTD; 1 papers
- MYC: score 0.40; CTD; 1 papers
- NOTCH3: score 0.40; CTD; 1 papers
- ABCB1: score 0.40; CTD; 1 papers
- RAF1: score 0.40; CTD; 1 papers
- RET: score 0.40; CGI; 0 papers
- ROS1: score 0.40; CTD; 4 papers
- RRM1: score 0.40; CTD; 1 papers
- SMARCA4: score 0.40; CGI; 0 papers
- SOX2: score 0.40; CGI; 0 papers
- STAT3: score 0.40; CTD; 1 papers
- TERT: score 0.40; CTD; 1 papers
- TGFA: score 0.40; CTD; 1 papers
- NKX2-1: score 0.40; CGI; 0 papers
- TP53: score 0.40; CTD; 4 papers
- VEGFA: score 0.40; CTD; 1 papers
- KEAP1: score 0.40; CTD; 1 papers
- RASSF1: score 0.40; CTD; 1 papers
- EML4 (EMAP like 4): score 0.40; CTD; 6 papers
- MIR126: score 0.40; CTD; 1 papers
- MIR145: score 0.40; CTD; 1 papers
- MIR205: score 0.40; CTD; 1 papers
- AREG: score 0.39; CTD; 2 papers
- DAPK1: score 0.39; CTD; 1 papers
- KIT: score 0.39; CTD; 1 papers
- CA9: score 0.38; CTD; 1 papers
- CDH13: score 0.38; CTD; 1 papers
- RECK: score 0.38; CTD; 1 papers
- SLC34A2: score 0.38; CTD; 2 papers
- KDM1A: score 0.38; CTD; 1 papers
- CSF3: score 0.37; CTD; 1 papers
- CYP2E1 (cytochrome P450 family 2 subfamily E member 1): score 0.37; CTD; 1 papers
- FOXO3: score 0.37; CTD; 1 papers
- PXN: score 0.37; CTD; 1 papers
- FGFR2: score 0.36; CGI; 0 papers
- ITGB1: score 0.36; CTD; 1 papers
- KIF5B: score 0.36; CTD; 1 papers
- PPIA (peptidylprolyl isomerase A): score 0.36; CTD; 1 papers
- MIR29A: score 0.36; CTD; 1 papers
- BIRC5: score 0.35; CTD; 1 papers
- CD74: score 0.35; CTD; 1 papers
- CHGA: score 0.35; CTD; 1 papers
- FGF9: score 0.35; CTD; 1 papers
- MMP1: score 0.35; CTD; 1 papers
- RB1: score 0.35; CTD; 1 papers
- XPC: score 0.35; CTD; 1 papers
- PYCARD: score 0.35; CTD; 1 papers
- MIR30C1: score 0.35; CTD; 1 papers
- FASLG: score 0.34; CTD; 1 papers
- E2F3: score 0.34; CTD; 1 papers
- LGALS1: score 0.34; CTD; 1 papers
- NDRG1: score 0.34; CTD; 1 papers
- MIR638: score 0.34; CTD; 1 papers
- MIR1246: score 0.34; CTD; 1 papers
- CAT: score 0.33; CTD; 1 papers
- CD9: score 0.33; CTD; 1 papers
- MS4A1: score 0.33; CTD; 1 papers
- AKR1C1: score 0.33; CTD; 1 papers
- ENO1 (enolase 1): score 0.33; CTD; 1 papers
- GSTM2: score 0.33; CTD; 1 papers
- ITGB4: score 0.33; CTD; 1 papers
- MMP11: score 0.33; CTD; 1 papers
- RRAD: score 0.33; CTD; 1 papers
- SOD2: score 0.33; CTD; 2 papers
- TP53BP1: score 0.33; CTD; 1 papers
- UCHL1: score 0.33; CTD; 1 papers
- NCOA3: score 0.33; CTD; 1 papers
- BAP1: score 0.33; CGI; 0 papers
- ATF3: score 0.32; CTD; 1 papers
- E2F2: score 0.32; CTD; 1 papers
- E2F6 (E2F transcription factor 6): score 0.32; CTD; 1 papers
- GCLC: score 0.32; CTD; 1 papers
- IL6R: score 0.32; CTD; 1 papers
- NEK2 (NIMA related kinase 2): score 0.32; CTD; 1 papers
- PGAM1: score 0.32; CTD; 1 papers
- MAP2K2: score 0.32; CGI; 0 papers
- PTHLH: score 0.32; CTD; 1 papers
- MXRA5: score 0.32; CTD; 1 papers
- PRR13: score 0.32; CTD; 1 papers
- DUSP3: score 0.31; CTD; 1 papers
- GIPR: score 0.31; CTD; 1 papers
- LAMC2: score 0.31; CTD; 1 papers
- MT3 (metallothionein 3): score 0.31; CTD; 1 papers
- NNAT: score 0.31; CTD; 1 papers
- PRDX1: score 0.31; CTD; 1 papers
- SDC4: score 0.31; CTD; 1 papers
- SYP: score 0.31; CTD; 1 papers
- ADAMTS1: score 0.31; CTD; 1 papers
- PRAME: score 0.31; CTD; 1 papers
- PHGDH: score 0.31; CTD; 1 papers
- PSAT1: score 0.31; CTD; 1 papers
- ERGIC3: score 0.31; CTD; 1 papers
- SELENOS: score 0.31; CTD; 1 papers
- E2F8: score 0.31; CTD; 1 papers
- E2F7: score 0.31; CTD; 1 papers
- MIR346: score 0.31; CTD; 1 papers
- CCNH: score 0.30; CTD; 1 papers
- COL7A1: score 0.30; CTD; 1 papers
- CST6: score 0.30; CTD; 1 papers
- CYLD: score 0.30; CTD; 1 papers
- E2F5: score 0.30; CTD; 1 papers
- GRIK2: score 0.30; CTD; 1 papers
- HES1 (hes family bHLH transcription factor 1): score 0.30; CTD; 1 papers
- OXTR: score 0.30; CTD; 1 papers
- RHEB: score 0.30; CTD; 1 papers
- SHMT2: score 0.30; CTD; 1 papers
- PHLDA2: score 0.30; CTD; 1 papers
- OSMR: score 0.30; CTD; 1 papers
- CERT1: score 0.30; CTD; 1 papers
- RBM7: score 0.30; CTD; 1 papers
- CORO1C: score 0.30; CTD; 1 papers
- LRRC59: score 0.30; CTD; 1 papers
- AVEN: score 0.30; CTD; 1 papers
- ZNF462: score 0.30; CTD; 1 papers
- CARD18: score 0.30; CTD; 1 papers
- TRMT11 (tRNA methyltransferase 11): score 0.30; CTD; 1 papers
- TMEM135: score 0.30; CTD; 1 papers
- PLBD1: score 0.30; CTD; 1 papers
- MACIR: score 0.30; CTD; 1 papers
- DEUP1: score 0.30; CTD; 1 papers
- SLC22A10: score 0.30; CTD; 1 papers
- IL12A-AS1: score 0.30; CTD; 1 papers
